# DNA-directed 5'-3' RNA polymerase activity

Organism: Homo sapiens
Source: Harmonizome dataset GO Molecular Function Annotations 2023
Set type: molecular function
Association: gene-molecular function associations from curated gene annotations
Measurement: association by literature curation

Catalysis of the reaction: nucleoside triphosphate + RNA(n) = diphosphate + RNA(n+1). Utilizes a DNA template, i.e. the catalysis of DNA-template-directed extension of the 3'-end of an RNA strand by one nucleotide at a time. Can initiate a chain 'de novo'. (Gene Ontology, GO_0003899)

Genes (35):
CRCP, MED20, MED21, POLR1A, POLR1B, POLR1C, POLR1D, POLR1E, POLR1F, POLR1H, POLR2A, POLR2B, POLR2C, POLR2E, POLR2F, POLR2H, POLR2I, POLR2J, POLR2J2, POLR2J3, POLR2K, POLR2L, POLR3A, POLR3B, POLR3C,
POLR3D, POLR3E, POLR3F, POLR3G, POLR3H, POLR3K, POLRMT, PRIM1, PRIM2, PRIMPOL

Link: http://amigo.geneontology.org/amigo/term/GO:0003899
